Relations of Homo sapiens FAM216B in MSigDB transcription factor motif sets, through Pathway Commons

FAM216B has its expression controlled by MAZ; SPZ1.